Organism: Homo sapiens
Source: Orphanet rare diseases and associated genes

Associated genes (1):
- UBAP1 (ubiquitin associated protein 1): disease-causing germline mutation(s), PMID:30929741

Disease: Autosomal dominant spastic paraplegia type 80
Identifier: ORPHA:631068
Parent terms: is a Autosomal dominant pure spastic paraplegia
